Gene list: Regulation of CD4-positive, Alpha-Beta T Cell Differentiation (GO:0043370)
Species: Homo sapiens
Database: Enrichr library GO Biological Process 2026
Set type: genes annotated to a Gene Ontology biological process
Resource: http://www.geneontology.org/

Genes (13):
- HLA-DRA (major histocompatibility complex, class II, DR alpha)
- SH3RF1 (SH3 domain containing ring finger 1)
- CBFB (core-binding factor subunit beta)
- HMGB1 (high mobility group box 1)
- ZBTB7B (zinc finger and BTB domain containing 7B)
- IRF4 (interferon regulatory factor 4)
- TNFSF4 (TNF superfamily member 4)
- RUNX1 (RUNX family transcription factor 1)
- SOCS1 (suppressor of cytokine signaling 1)
- HLA-DRB1 (major histocompatibility complex, class II, DR beta 1)
- RUNX3 (RUNX family transcription factor 3)
- NCKAP1L (NCK associated protein 1 like)
- KCNK18 (potassium two pore domain channel subfamily K member 18)
